# H4K20me1_astrocyte_hg19_1 (part 2 of 2)

Organism: Homo sapiens
Source: Harmonizome dataset ENCODE Histone Modification Site Profiles
Set type: histone modification site profile
Association: gene-histone modification site profile associations by modification of histone near gene in cell line
Measurement: histone DNA-binding by ChIP-seq

Genes, continued:
MIR9-1HG, MIR92B, MIR93, MIR937, MIR939, MIRLET7A1, MIRLET7F1, MITD1, MITF, MKNK1, MKRN1, MKRN3, MLANA, MLC1, MLLT11, MLLT6, MLPH, MLST8, MMAB, MMP11, MMP24, MNAT1, MNMIP1, MNX1, MOAP1,
MOB3B, MOCOS, MOCS1, MOGAT3, MOGS, MON1A, MORC4, MOSPD3, MOV10, MPHOSPH10, MPP2, MPP4, MPST, MPV17L2, MRE11, MREG, MRI1, MRM1, MROH6, MRPL10, MRPL12, MRPL17, MRPL20, MRPL27, MRPL30,
MRPL34, MRPL47, MRPL50, MRPL57, MRPL58, MRPS12, MRPS17, MRPS21, MRPS24, MRPS26, MRPS28, MRPS31, MRPS34, MRPS7, MRPS9, MRS2, MSC, MSH2, MSH3, MSRB1, MSRB2, MT1A, MT1DP, MT1JP, MT1M,
MT2A, MTA2, MTA3, MTCH2, MTCP1, MTERF2, MTFP1, MTHFD1L, MTMR1, MTNAP1, MTRES1, MTRNR2L3, MTUS1, MTX1, MUS81, MVK, MVP, MXD1, MXRA8, MYBL1, MYCBP, MYEF2, MYG1, MYL12B, MYO1D,
MYO1F, MYRF-AS1, MZF1, MZT2A, N4BP2, N4BP3, NAA25, NAA38, NAA60, NAA80, NAAA, NAB2, NACC2, NAF1, NAGA, NAIF1, NAP1L3, NARF, NARS1, NAV2, NBEA, NBEAL1, NBPF10, NBPF15, NCAPG2,
NCAPH2, NCBP3, NCK1, NCOR1, NCR3LG1, NDC80, NDN, NDNF, NDRG3, NDST2, NDUFA5, NDUFA6, NDUFA7, NDUFAF2, NDUFAF3, NDUFAF4, NDUFB5, NDUFB8, NDUFS3, NDUFS5, NECAP1, NEDD1, NEFH, NEFL, NEFM,
NEGR1, NEK10, NEK3, NEK4, NEK5, NEK9, NEMF, NENF, NET1, NETO1, NEU1, NEURL1B, NEURL4, NEUROD1, NEUROG2, NF2, NFAM1, NFATC2IP, NFE2L1, NFKBIB, NGDN, NGFR, NHEJ1, NHERF1, NHERF2,
NHLRC2, NHP2, NHSL3, NIFK, NIM1K, NIP7, NIPA1, NIPAL1, NIPSNAP1, NIPSNAP2, NIT1, NKAIN1, NKAIN2, NKAIN3, NKAIN4, NKAP, NKD1, NKX1-2, NKX2-3, NKX3-1, NKX6-3, NLGN2, NLN, NMB, NME1,
NME1-NME2, NME2, NME4, NME9, NMNAT2, NMT1, NNT, NOB1, NOD1, NODAL, NOL12, NOL4, NOL9, NOP10, NOS1AP, NOSIP, NOTCH2, NOVA2, NOXO1, NPB, NPBWR1, NPDC1, NPHP3, NPHP3-ACAD11, NPHP3-AS1,
NPNT, NPPC, NPR1, NPRL2, NPTX1, NR1D1, NR1H2, NR1H3, NR1I3, NR2E1, NR2F1, NRCAM, NRG3, NRK, NRSN2, NSA2, NSG1, NSG2, NSMCE2, NSMCE3, NSMCE4A, NSUN5, NT5C, NT5C3B, NT5M,
NTAN1, NTF4, NTHL1, NTN3, NTSR1, NUBP2, NUCB1, NUDC, NUDT11, NUDT14, NUDT15, NUDT16, NUDT22, NUP43, NXT1, OAZ3, OCA2, OCIAD2, ODAD3, ODAPH, OFD1, OGFOD3, OLIG3, OMP, ONECUT3,
OPHN1, OPRL1, OR1L3, OR2T1, OR4D5, ORAI1, ORAI3, ORC2, OS9, OSGEP, OTP, P2RY11, P3H3, P4HTM, PAAF1, PACC1, PACRGL, PAF1, PAFAH1B3, PAK1, PAK6, PAK6-AS1, PALM2AKAP2, PAN3, PAN3-AS1,
PANX2, PAQR4, PAQR7, PARM1, PARP14, PAX2, PAX9, PAXBP1-AS1, PAXX, PBK, PBXIP1, PC, PCBP4, PCCB, PCDH1, PCDH17, PCDH18, PCDHB8, PCGF1, PCGF5, PCNA, PCNA-AS1, PCSK1, PCSK1N, PCSK7,
PDE4A, PDE6D, PDGFRL, PDIK1L, PDK2, PDP2, PDXDC2P-NPIPB14P, PEBP1, PECR, PEPD, PER1, PET117, PEX39, PEX5, PFDN2, PFN1, PFN3, PGAP1, PGBD1, PGD, PGLS, PGM2, PGM2L1, PGP, PGPEP1,
PGRMC1, PHACTR2, PHACTR4, PHB1, PHC1, PHF5A, PHF7, PHKG1, PHLDB3, PHLPP2, PHOX2A, PHOX2B, PHPT1, PHTF1, PHYHIPL, PI4K2A, PI4K2B, PIAS3, PIGF, PIGH, PIGM, PIGS, PIGT, PIGU, PIGX,
PIH1D1, PIK3C2A, PIK3CB, PIK3CD, PIK3CD-AS1, PIK3R4, PILRB, PIP5K1B, PISD, PITHD1, PITPNC1, PITPNM1, PITPNM3, PITRM1, PITX1, PIWIL2, PKIA, PKIG, PKN3, PKNOX1, PLA2G4F, PLA2G7, PLAAT5, PLAGL1, PLCD3,
PLCE1, PLCG2, PLCL1, PLCXD1, PLD2, PLD3, PLEKHA5, PLEKHF1, PLEKHG2, PLEKHG4, PLEKHG5, PLEKHH3, PLEKHM1P1, PLEKHO1, PLIN2, PLK4, PLK5, PLOD1, PLPP2, PLPPR2, PLXDC1, PLXNA3, PLXNC1, PMAIP1, PMS2P1,
PNMA2, PNMT, PODNL1, PODXL2, POLA1, POLA2, POLB, POLD2, POLE3, POLH, POLM, POLR2D, POLR2E, POLR2F, POLR2G, POLR2I, POLR2K, POLR3A, POLR3D, POLR3F, POLR3K, POM121, POMC, POMGNT2, POMT2,
POP7, POPDC1, PORCN, POU2F3, POU4F3, PPA1, PPARA, PPFIA3, PPIH, PPIP5K2, PPM1F, PPM1H, PPM1J, PPM1L, PPP1R13B, PPP1R16A, PPP1R26, PPP1R3B, PPP1R8, PPP4R3B, PPP4R4, PRC1, PRCP, PRDM12, PRDM13,
PRDX2, PRDX4, PRDX5, PRELID3A, PRELID3B, PRKAA1, PRKACA, PRKAR2A, PRKAR2B, PRKCG, PRKCSH, PRKD1, PRKD2, PRKDC, PRMT3, PRMT6, PRMT7, PRMT8, PROCA1, PROM1, PROSER3, PROX1, PRPF3, PRPF31, PRPF6,
PRPSAP1, PRR13, PRR14, PRR14L, PRR16, PRR19, PRR5, PRRG2, PRRT3, PRRT4, PRRX2, PRSS8, PRTG, PRXL2C, PSD2, PSEN2, PSENEN, PSMA4, PSMA7, PSMB3, PSMB5, PSMB6, PSMC3, PSMC4, PSME1,
PSME2, PSME3, PSME3IP1, PSMG1, PSRC1, PSTPIP2, PTCHD1, PTGDR, PTGER2, PTGES, PTGS2, PTH2, PTOV1, PTPRCAP, PTPRT, PTS, PUS7, PVRIG, PYCR1, PYCR3, PYGB, PYGO2, QPCTL, QRICH2, RAB11FIP4,
RAB15, RAB19, RAB21, RAB2B, RAB3A, RAB3B, RAB3GAP1, RAB40B, RAB4B, RAB4B-EGLN2, RAB5B, RABEP2, RABIF, RABL6, RAD54B, RAD54L2, RAD9A, RAMAC, RAMP1, RANBP1, RANBP2, RANGAP1, RANGRF, RAP2C, RARRES2,
RASD2, RASGRF1, RASGRF2, RASGRP1, RASGRP2, RASL10B, RASL11A, RASSF2, RASSF3, RASSF4, RAVER2, RAX, RB1, RBBP4, RBIS, RBL2, RBM15B, RBM24, RBM7, RBM8A, RBP4, RC3H1, RCAN2, RCBTB1, RCE1,
RCN3, RDH13, REC8, REEP1, REEP2, RELB, REM2, REPIN1, REPS2, RESF1, RESP18, REX1BD, REXO1, RFC3, RFC5, RFLNB, RFX1, RFX4, RFXANK, RGCC, RGL1, RGL2, RGS16, RGS17, RGS19,
RGS2, RHBDF2, RHOT1, RHPN1, RHPN2, RIBC1, RIOK2, RIPK2, RLIG1, RMC1, RMI1, RMND5A, RMND5B, RNASEH1, RNF103-CHMP3, RNF111, RNF169, RNF185, RNF213, RNF41, RNFT1, RNGTT, ROBO3, ROCK1P1, RP1L1,
RPA1, RPAP1, RPAP3, RPF1, RPL12, RPL29, RPL41, RPL8, RPRD1B, RPS16, RPS2, RPS23, RPS25, RPS27L, RPS28, RPS6KA4, RPS6KB1, RPUSD3, RRAGA, RRH, RRN3, RRP15, RRP36, RRP7A, RRP7BP,
RSAD1, RSKR, RSPH9, RSPO1, RSPO2, RSPO3, RSPRY1, RSRC1, RTEL1, RTEL1-TNFRSF6B, RTF1, RTL5, RTN2, RTN3, RTN4RL2, RUBCN, RUBCNL, RUFY1, RUFY2, RUFY4, RUNDC1, RUSF1, RWDD4, RXFP3, S100A6,
S100PBP, S1PR2, SALL2, SALL3, SAMD1, SAMD10, SAMD14, SAMD5, SAMHD1, SAP130, SAR1B, SARS2, SART1, SASH1, SAT1, SAT2, SAXO2, SAXO4, SAYSD1, SBDS, SBDSP1, SCAI, SCAMP3, SCAMP5, SCAPER,
SCARA5, SCARNA1, SCARNA15, SCARNA17, SCARNA18, SCARNA2, SCARNA20, SCARNA21, SCARNA8, SCARNA9, SCCPDH, SCG5, SCGB1C1, SCO2, SCP2, SCRIB, SCRT2, SCUBE1, SCYL3, SDC4, SDHAF2, SDHAP1, SEC14L5, SEC61A2, SECTM1,
SELENON, SEMA4D, SEMA5B, SENP3, SENP3-EIF4A1, SEPHS2, SEPT5-GP1BB, SEPTIN1, SEPTIN5, SERGEF, SERINC5, SERPINB1, SERPINB9, SERPING1, SERTAD1, SERTAD3, SEZ6, SEZ6L, SF3A3, SF3B5, SF3B6, SFMBT1, SFRP2, SFTPC, SGIP1,
SGK3, SGSH, SGSM1, SGSM2, SGTB, SH3BGR, SH3BP1, SH3GLB2, SH3YL1, SHANK3, SHC4, SHF, SHFL, SHISA3, SHISAL2A, SHOX2, SHROOM1, SIDT1, SIDT2, SIK2, SIN3A, SINHCAF, SIRT2, SIRT5, SIRT6,
SIRT7, SIX1, SIX2, SIX3, SIX5, SIX6, SLAIN1, SLC12A2, SLC12A5, SLC12A9, SLC13A3, SLC15A1, SLC16A6, SLC16A8, SLC17A5, SLC1A4, SLC22A3, SLC24A4, SLC25A1, SLC25A10, SLC25A20, SLC25A23, SLC25A25, SLC25A30, SLC25A33,
SLC25A5, SLC25A5-AS1, SLC26A10P, SLC26A11, SLC26A2, SLC26A4, SLC27A1, SLC27A2, SLC27A3, SLC27A5, SLC29A4, SLC2A13, SLC2A4RG, SLC2A8, SLC30A4, SLC31A1, SLC32A1, SLC35A4, SLC35D3, SLC35E4, SLC35F2, SLC35F5, SLC35G1, SLC35G2, SLC38A7,
SLC39A3, SLC43A2, SLC44A2, SLC45A2, SLC47A1, SLC49A4, SLC4A11, SLC52A2, SLC5A5, SLC66A3, SLC67A2, SLC6A20, SLC6A3, SLC6A4, SLC71A2, SLC7A11, SLC7A14, SLC7A2, SLC7A5P1, SLC7A5P2, SLC7A6OS, SLC8A2, SLC9A3, SLC9A3-OT1, SLC9A6,
SLCO2A1, SLEAR, SLF1, SLIRP, SLMO2-ATP5E, SLU7, SMAD9, SMAGP, SMC1A, SMC6, SMG6, SMG8, SMIM29, SMIM3, SMIM5, SMPD3, SMPD4, SMS, SMYD4, SNAI2, SNAPIN, SNHG9, SNIP1, SNORA10, SNORA11,
SNORA14A, SNORA16A, SNORA17A, SNORA17B, SNORA18, SNORA22, SNORA26, SNORA31, SNORA33, SNORA36A, SNORA4, SNORA40, SNORA44, SNORA50C, SNORA51, SNORA55, SNORA57, SNORA58, SNORA61, SNORA62, SNORA63, SNORA64, SNORA65, SNORA67, SNORA68,
SNORA70, SNORA70D, SNORA71A, SNORA71B, SNORA74B, SNORA7B, SNORA8, SNORA81, SNORD10, SNORD100, SNORD104, SNORD11, SNORD116-17, SNORD116-18, SNORD116-19, SNORD116-20, SNORD116-23, SNORD116-24, SNORD117, SNORD11B, SNORD124, SNORD125, SNORD126, SNORD127, SNORD138,
SNORD15B, SNORD1A, SNORD20, SNORD21, SNORD22, SNORD23, SNORD27, SNORD28, SNORD29, SNORD30, SNORD31, SNORD32A, SNORD33, SNORD34, SNORD35A, SNORD35B, SNORD38A, SNORD38B, SNORD41, SNORD42A, SNORD44, SNORD46, SNORD47, SNORD4A, SNORD4B,
SNORD5, SNORD50A, SNORD50B, SNORD52, SNORD54, SNORD55, SNORD56, SNORD57, SNORD58C, SNORD67, SNORD73A, SNORD78, SNORD79, SNORD8, SNORD80, SNORD81, SNORD83A, SNORD83B, SNORD86, SNORD87, SNORD88A, SNORD88B, SNORD9, SNORD91A, SNORD91B,
SNORD97, SNORD98, SNORD99, SNRNP25, SNRPD2, SNRPF, SNTA1, SNTB1, SNX21, SNX32, SNX8, SORBS3, SORD, SOWAHB, SOX15, SOX18, SOX3, SOX7, SPACDR, SPAG1, SPAG5, SPAG5-AS1, SPAG6, SPAST, SPATA25,
SPATA2L, SPATA33, SPATA7, SPATC1, SPATS1, SPG21, SPIDR, SPIN4, SPINK4, SPINT1, SPIRE2, SPNS1, SPNS2, SPON1, SPPL2A, SPRED3, SPRY1, SPRYD7, SPSB3, SPSB4, SRD5A3, SRFBP1, SRGAP2B, SRM, SRPK3,
SRR, SRSF12, SRSF8, SS18L1, SSBP1, SSH1, SSPOP, SSRP1, SST, ST6GALNAC3, ST7L, ST8SIA1, ST8SIA2, ST8SIA5, STAM2, STARD9, STAT2, STAU2, STBD1, STIL, STIM1, STIP1, STK17B, STK32B, STK4,
STMN3, STMP1, STON1, STON1-GTF2A1L, STRIP1, STRIP2, STRN4, STUM, STX16, STX16-NPEPL1, STX17, STX4, STXBP1, STXBP3, STXBP6, SUPT4H1, SUZ12, SUZ12P1, SVBP, SWI5, SWSAP1, SWT1, SYCE1L, SYDE2, SYNC,
SYNDIG1L, SYNE2, SYNGR1, SYNGR2, SYNGR3, SYNJ1, SYNPO2, SYNRG, SYT12, SYT14, SYT15, SYT6, TACR2, TADA2A, TAF1, TAF12, TAF13, TAF4B, TAF6, TAF7, TAF8, TAL1, TAOK3, TAS1R1, TAS1R3,
TAS2R20, TAS2R3, TASP1, TBC1D13, TBC1D2, TBC1D25, TBC1D3, TBC1D3F, TBC1D7, TBC1D8, TBCB, TBCC, TBCCD1, TBCD, TBCE, TBKBP1, TBL3, TBP, TBX2, TBX20, TBX21, TBX4, TBXA2R, TC2N, TCAP,
TCEA2, TCEAL8, TCEAL9, TCFL5, TCHH, TCHP, TCIM, TCTN3, TECPR1, TEDC1, TEF, TEKT3, TELO2, TERF2IP, TESK1, TEX22, TEX30, TFAM, TFAP2A, TFAP2C, TFB2M, TFCP2L1, TFIP11, TFPI2, TFPT,
TFRC, TGFA, TGIF2-RAB5IF, TGM2, THAP1, THAP10, THAP3, THAP5, THAP7, THAP7-AS1, THAP8, THBS3, THEM6, THEMIS2, THG1L, THOC6, THSD1P1, THUMPD2, TICAM2, TIGD2, TIMM10, TIMM29, TIMM50, TIPRL, TIRAP,
TLCD3B, TLR2, TM6SF1, TM9SF1, TMED1, TMED4, TMEFF1, TMEFF2, TMEM106A, TMEM106B, TMEM106C, TMEM120A, TMEM121B, TMEM126B, TMEM127, TMEM132A, TMEM135, TMEM138, TMEM141, TMEM145, TMEM147, TMEM14A, TMEM150A, TMEM161A, TMEM163,
TMEM169, TMEM170B, TMEM179B, TMEM183A, TMEM183BP, TMEM200C, TMEM205, TMEM216, TMEM218, TMEM223, TMEM229B, TMEM240, TMEM256, TMEM256-PLSCR3, TMEM268, TMEM35B, TMEM37, TMEM38B, TMEM41A, TMEM44, TMEM50B, TMEM59L, TMEM72-AS1, TMEM74B, TMEM86A,
TMEM87B, TMEM88, TMEM95, TMEM98, TMPO, TMSB10, TMSB4X, TMUB2, TNFRSF11A, TNFSF15, TNFSF9, TNK1, TNK2, TNRC6B, TOGARAM1, TOMM40, TOMM6, TONSL, TOP1MT, TOP2A, TOPBP1, TOR2A, TOX4, TP53, TP53I13,
TP73, TPGS1, TPMT, TPRG1L, TPRKB, TPX2, TRABD2A, TRAF6, TRAPPC1, TRAPPC11, TRAPPC2, TRAPPC4, TRAPPC5, TRAPPC6B, TRAPPC8, TRHDE, TRIAP1, TRIM11, TRIM25, TRIM37, TRIM41, TRIM47, TRIM54, TRIM65, TRIM67,
TRIM7, TRIOBP, TRIP10, TRIP6, TRMT112, TRMT1L, TRMT2A, TRMT61B, TRNAU1AP, TRNP1, TRPC4, TRPM4, TRPT1, TRPV1, TRUB2, TSC2, TSC22D3, TSEN34, TSFM, TSGA10, TSLIG1, TSPAN18, TSPAN33, TSR1, TSSK4,
TST, TTBK1, TTBK2, TTC13, TTC19, TTC21B, TTC33, TTC38, TTC39A, TTC5, TTC9, TTC9B, TTC9C, TTI1, TTI2, TTLL12, TTPAL, TTTY14, TUBB2B, TUBD1, TUBE1, TUFM, TUSC1, TUSC2, TWF1,
TWSG1, TXLNGY, TXNDC12, TXNDC16, TYK2, TYMP, TYW1B, U2AF1L4, UBA1, UBA3, UBALD2, UBC, UBE2A, UBE2J2, UBE2M, UBE2N, UBE2QL1, UBE2V1, UBE2V2, UBL5, UBN1, UBR7, UBXN1, UBXN2A, UCP1,
UCP2, UGGT1, UGGT2, ULBP1, ULBP3, UMODL1, UMPS, UNC119, UNC50, UNC5C, UNCX, UPF3B, UQCC3, UQCR10, UROD, UROS, USF2, USP14, USP27X, USP28, USP39, USP5, UTP15, UTP18, UTP4,
UTP6, VAMP2, VASH2, VAX1, VAX2, VCF1, VCP, VDAC3, VEGFA, VEGFB, VGF, VGLL2, VKORC1, VKORC1L1, VPS13B, VPS37C, VPS53, VPS8, VSIR, VSX1, VWA1, VWA8, WASF3, WASH2P, WASHC4,
WASHC5, WBP2, WDR11, WDR35, WDR47, WDR59, WDR62, WDR73, WDR74, WDR77, WDR83, WDR83OS, WDR97, WDTC1, WEE1, WFDC3, WHAMM, WIPF2, WNK2, WNK3, WNT11, WNT3A, WNT6, WNT9A, WRAP53,
WRAP73, WSCD1, WT1, WT1-AS, WWP2, XAB2, XKR7, XPO5, XRCC2, XRCC6, XTBD1, XYLB, YAE1, YARS1, YEATS4, YIPF2, YIPF4, YJU2, YJU2B, YPEL1, YPEL3, ZBTB41, ZBTB45, ZBTB46, ZBTB7C,
ZC3H10, ZC3H12C, ZC3H7B, ZC3HAV1, ZC3HAV1L, ZCCHC12, ZCCHC8, ZDHHC13, ZDHHC22, ZDHHC23, ZDHHC3, ZDHHC8BP, ZER1, ZFAND1, ZFAS1, ZFP1, ZFP30, ZFP36, ZFP41, ZFP64, ZFPL1, ZGPAT, ZHX1-C8orf76, ZIC1, ZIC5,
ZKSCAN3, ZMAT5, ZMYM6, ZMYND10, ZNF121, ZNF138, ZNF14, ZNF141, ZNF154, ZNF160, ZNF17, ZNF174, ZNF175, ZNF180, ZNF189, ZNF197, ZNF2, ZNF20, ZNF200, ZNF205, ZNF213, ZNF225, ZNF226, ZNF236, ZNF252P,
ZNF252P-AS1, ZNF253, ZNF256, ZNF26, ZNF260, ZNF280C, ZNF304, ZNF322, ZNF324, ZNF34, ZNF347, ZNF350, ZNF354B, ZNF367, ZNF382, ZNF398, ZNF416, ZNF417, ZNF420, ZNF425, ZNF433, ZNF44, ZNF441, ZNF45, ZNF467,
ZNF48, ZNF480, ZNF483, ZNF490, ZNF503, ZNF503-AS2, ZNF506, ZNF510, ZNF524, ZNF529, ZNF543, ZNF544, ZNF546, ZNF548, ZNF550, ZNF551, ZNF555, ZNF557, ZNF567, ZNF57, ZNF575, ZNF579, ZNF580, ZNF581, ZNF583,
ZNF584, ZNF586, ZNF587, ZNF593, ZNF597, ZNF606, ZNF607, ZNF611, ZNF623, ZNF625, ZNF625-ZNF20, ZNF639, ZNF641, ZNF653, ZNF654, ZNF655, ZNF667, ZNF669, ZNF674, ZNF684, ZNF692, ZNF7, ZNF70, ZNF700, ZNF708,
ZNF709, ZNF71, ZNF765, ZNF768, ZNF771, ZNF778, ZNF780A, ZNF784, ZNF791, ZNF804A, ZNF814, ZNF821, ZNF841, ZNF850, ZNF862, ZNF875, ZNFX1, ZNHIT2, ZNHIT3, ZNRF2P1, ZSCAN12, ZSCAN25, ZSCAN29, ZSCAN32, ZSWIM1,
ZSWIM4, ZSWIM5, ZSWIM7, ZXDB, ZYX
